Disease: carotid artery thrombosis
Species: Homo sapiens
Database: Rat Genome Database disease ontology annotations
Description: Blood clot formation in any part of the CAROTID ARTERIES. This may produce CAROTID STENOSIS or occlusion of the vessel, leading to TRANSIENT ISCHEMIC ATTACK; CEREBRAL INFARCTION; or AMAUROSIS FUGAX.
Identifier: DOID:3410
Synonyms: carotid artery thromboses; Carotid Thrombosis; Common Carotid Artery Thrombosis; External Carotid Artery Thrombosis; internal carotid artery thrombosis
Parent terms: is a carotid artery disease; is a intracranial thrombosis
Evidence codes: EXP inferred from experiment; IEP expression pattern; IMP mutant phenotype; ISO sequence orthology

Genes annotated directly (10):
- F3 (coagulation factor III, tissue factor): IEP PMID:17969370
- GP1BB (glycoprotein Ib platelet subunit beta): ISO PMID:17095718
- HMOX1 (heme oxygenase 1): treatment, ISO PMID:23590132
- ITGA2B (integrin subunit alpha 2b): EXP from CTD PMID:1605806
- ITGB3 (integrin subunit beta 3): EXP from CTD PMID:1605806
- KLKB1 (kallikrein B1): EXP from CTD PMID:25339356
- SERPIND1 (serpin family D member 1): EXP from CTD PMID:11805133
- STXBP2 (syntaxin binding protein 2): EXP from CTD PMID:30696774
- THBD (thrombomodulin): IMP PMID:21885846
- TLR2 (toll like receptor 2): ISO PMID:28572286
